Organism: Danio rerio
Source: FishEnrichr library GO Biological Process 2018
Set type: genes annotated to a Gene Ontology biological process

Genes (19):
- ackr3a (atypical chemokine receptor 3a)
- ackr3b (atypical chemokine receptor 3b)
- anos1a (anosmin 1a)
- apc (APC regulator of WNT signaling pathway)
- cxcl12a (C-X-C motif chemokine ligand 12a)
- cxcr4b (C-X-C motif chemokine receptor 4b)
- esr1 (estrogen receptor 1)
- ext2 (exostosin glycosyltransferase 2)
- fgf10a (fibroblast growth factor 10a)
- fgf3 (fibroblast growth factor 3)
- gnb1a (G protein subunit beta 1a)
- gnb1b (G protein subunit beta 1b)
- hoxb8a (homeobox B8a)
- insm1a (INSM transcriptional repressor 1a)
- itchb (itchy E3 ubiquitin protein ligase b)
- sh3pxd2aa (SH3 and PX domains 2Aa)
- src (SRC proto-oncogene, non-receptor tyrosine kinase)
- tgfb1a (transforming growth factor, beta 1a)
- tmie (transmembrane inner ear)

Set: posterior lateral line neuromast primordium migration (GO:0048920)
